Organism: Saccharomyces cerevisiae
Source: YeastEnrichr library PPI Hubs BioGRID 2018
Set type: interaction partners of the named gene

Genes (87):
- ADA2 (chromatin-binding transcription regulator ADA2)
- ADR1 (DNA-binding transcription factor ADR1)
- AIM4 (Aim4p)
- ARP4 (Arp4p)
- ASF1 (nucleosome assembly factor ASF1)
- ATG34 (Atg34p)
- CBF1 (Cbf1p)
- CCR4 (CCR4-NOT core exoribonuclease subunit CCR4)
- CDC28 (cyclin-dependent serine/threonine-protein kinase CDC28)
- CHD1 (chromatin-remodeling ATPase CHD1)
- CTI6 (Cti6p)
- DHH1 (DExD/H-box ATP-dependent RNA helicase DHH1)
- EAF1 (Eaf1p)
- EAF3 (Eaf3p)
- EAF5 (Eaf5p)
- EAF6 (Eaf6p)
- EAF7 (Eaf7p)
- EPL1 (Epl1p)
- ESA1 (NuA4 histone acetyltransferase complex catalytic subunit ESA1)
- FKH2 (forkhead family transcription factor FKH2)
- GAL11 (Gal11p)
- GAL4 (galactose-responsive transcription factor GAL4)
- GCN4 (amino acid starvation-responsive transcription factor GCN4)
- GCN5 (histone acetyltransferase GCN5)
- HAP4 (transcription factor HAP4)
- HFI1 (Hfi1p)
- HHT1 (histone H3)
- HHT2 (histone H3)
- HMT1 (protein-arginine omega-N methyltransferase HMT1)
- HSF1 (stress-responsive transcription factor HSF1)
- HTA1 (histone H2A)
- HTA2 (histone H2A)
- HTZ1 (histone H2AZ)
- KSP1 (putative serine/threonine protein kinase KSP1)
- MCM1 (transcription factor MCM1)
- MED1 (Med1p)
- MMS22 (Mms22p)
- MOT1 (DNA-binding ATPase)
- MSL1 (U2 snRNP complex subunit MSL1)
- MSN4 (stress-responsive transcriptional activator MSN4)
- NGG1 (histone acetyltransferase NGG1)
- NOP6 (Nop6p)
- PUF2 (Puf2p)
- PUF3 (mRNA-binding protein PUF3)
- RAP1 (DNA-binding transcription factor RAP1)
- RCK1 (putative serine/threonine protein kinase RCK1)
- REB1 (DNA-binding protein REB1)
- RPC82 (DNA-directed RNA polymerase III subunit C82)
- RPO21 (DNA-directed RNA polymerase II core subunit RPO21)
- RSC3 (Rsc3p)
- RTG3 (Rtg3p)
- RVB1 (RuvB family ATP-dependent DNA helicase pontin)
- SAP185 (Sap185p)
- SBP1 (Sbp1p)
- SFP1 (zinc-coordinating transcription factor SFP1)
- SGF11 (SAGA histone acetyltransferase complex subunit SGF11)
- SGF29 (Sgf29p)
- SGF73 (deubiquitination module subunit SGF73)
- SMT3 (SUMO family protein SMT3)
- SNU56 (Snu56p)
- SPT10 (Spt10p)
- SPT15 (TATA-binding protein)
- SPT20 (Spt20p)
- SPT21 (Spt21p)
- SPT3 (transcriptional regulator SPT3)
- SPT7 (SAGA histone acetyltransferase complex subunit SPT7)
- SPT8 (SAGA complex subunit SPT8)
- SRP1 (karyopherin alpha)
- SUS1 (Sus1p)
- SWC4 (Swc4p)
- SWI5 (DNA-binding transcription factor SWI5)
- TAF10 (Taf10p)
- TAF12 (Taf12p)
- TAF5 (chromatin modification protein)
- TAF6 (TATA-binding protein-associated factor TAF6)
- TAF7 (TATA-binding protein-associated factor TAF7)
- TAF9 (chromatin modification protein)
- TOM1 (E3 ubiquitin-protein ligase TOM1)
- UBP8 (ubiquitin-specific protease UBP8)
- ULP2 (SUMO protease ULP2)
- URN1 (Urn1p)
- VAM6 (Vam6p)
- WSS1 (metalloendopeptidase WSS1)
- YAF9 (YEATS domain-containing protein YAF9)
- YAP1 (DNA-binding transcription factor YAP1)
- YNG2 (histone acetyltransferase YNG2)
- ZAP1 (Zap1p)

Set: TRA1
